[3H]CGP39653
Homo sapiens, DGIdb

Targets (5):
- GRIN1 (glutamate ionotropic receptor NMDA type subunit 1): inhibitor; GuideToPharmacology
- GRIN2A (glutamate ionotropic receptor NMDA type subunit 2A): inhibitor; GuideToPharmacology
- GRIN2B (glutamate ionotropic receptor NMDA type subunit 2B): inhibitor; GuideToPharmacology
- GRIN2C (glutamate ionotropic receptor NMDA type subunit 2C): inhibitor; GuideToPharmacology
- GRIN2D (glutamate ionotropic receptor NMDA type subunit 2D): inhibitor; GuideToPharmacology
